Organism: Homo sapiens
Source: miEAA, miRPathDB GO Biological process mature

microRNAs (11):
hsa-miR-574-3p, hsa-miR-23a-3p, hsa-miR-145-5p, hsa-miR-199a-5p, hsa-miR-155-5p, hsa-miR-124-3p, hsa-miR-451a, hsa-miR-146a-5p, hsa-miR-487b-3p, hsa-miR-22-3p, hsa-miR-21-5p

microRNA set: positive regulation of leukocyte migration
